# enophthalmos

Organism: Homo sapiens
Source: Harmonizome dataset DISEASES Text-mining Gene-Disease Association Evidence Scores
Set type: disease
Association: gene-disease associations from automated text-mining of biomedical literature
Measurement: association by text-mining

Genes (25):
- FAF2 (Fas associated factor family member 2)
- MUSTN1 (musculoskeletal, embryonic nuclear protein 1)
- TFAP2A (transcription factor AP-2 alpha)
- KIF21A (kinesin family member 21A)
- MAGEA9 (MAGE family member A9)
- MAGEA9B (MAGE family member A9B)
- CHST3 (carbohydrate sulfotransferase 3)
- PTBP1 (polypyrimidine tract binding protein 1)
- ARHGEF16 (Rho guanine nucleotide exchange factor 16)
- CR2 (complement C3d receptor 2)
- NDP (norrin cystine knot growth factor NDP)
- NDUFA5 (NADH:ubiquinone oxidoreductase subunit A5)
- ESAM (endothelial cell adhesion molecule)
- F2R (coagulation factor II thrombin receptor)
- LRP5 (LDL receptor related protein 5)
- PTER (phosphotriesterase related)
- MNX1 (motor neuron and pancreas homeobox 1)
- CD59 (CD59 molecule (CD59 blood group))
- GSK3B (glycogen synthase kinase 3 beta)
- MMP8 (matrix metallopeptidase 8)
- PGR (progesterone receptor)
- CR1 (complement C3b/C4b receptor 1 (Knops blood group))
- LPL (lipoprotein lipase)
- MB (myoglobin)
- TRH (thyrotropin releasing hormone)
